# PMC8375304-Table 5.XLSX-Reactome up-regulated-Unnamed 16

Organism: Homo sapiens
Source: Enrichr library Rummagene signatures
Set type: gene sets mined from supplementary tables of open-access papers
Resource: https://rummagene.com/

Labelled up (10):
RPS16 EEF2 CCT4 MYH10 RPS19 RPL6 TCP1 RPL7A RPL7 RPS4X

Study: PMC8375304
